Gene list: retromammillary area
Species: Mus musculus (genes given as human orthologs)
Database: Harmonizome dataset Allen Brain Atlas Adult Mouse Brain Tissue Gene Expression Profiles
Set type: tissue
Association: gene-tissue associations by differential expression of gene across tissues
Measurement: gene expression by in situ hybridization

High expression (903):
AADAT, NOS3, TSLIG2, COL4A1, PITX2, PLEKHF2, ENPP1, IGF2, FRMD5, SULT1C3, TMEM196, FASTKD4, LGALS3, DNASE1L3, GRM2, RWDD4, TMEM79, SPTSSB, VPS16, JPH2, CES4A, REPS2, CEP41, FAM181B, MYLK,
OASL, DENND2B, CHRM5, CDK20, BMP10, C2orf80, ZG16, CDC42EP5, C1GALT1, HIF1A, NRSN1, EXOSC3, MYOCD, APOF, EMG1, G6PC1, NECAP2, RGS1, ZDHHC4, RTP2, FBP2, BDNF, CCDC127, RAD51D, NUTF2,
AKT1, DENND4B, NTM, SLC5A11, ARMC12, LYSMD3, TSPAN3, NXPH4, PROM2, TGS1, YTHDF2, BRI3, CHTF18, NUPR1, VWA1, NUP155, C2, EPHX3, CNTN5, NFIL3, HMGCS2, DCPH1, ASB15, PRDM9, CCL19,
CDCA7, CNGA2, HPN, ACRV1, FGF14, TMEM145, MYPN, HGD, STAB1, CD44, NDFIP1, ACTL7B, ARHGAP6, SMPD2, CSHL1, ZNF518B, EPHB1, SKIDA1, IZUMO1, CD320, FGB, CST5, FTCD, C3orf52, PDIA5,
C11orf86, TAP2, MPZL2, MBD3L1, CAPS2, CHRNA5, NRP2, MEOX1, COL4A5, RNASE4, ORMDL3, FAM161B, SERPINB12, B4GALT4, VKORC1, ATP6V1B1, MIOX, SPACA7, THUMPD1, ZNF354A, ETAA1, CD180, CLDN8, VTN, DNER,
UPK1B, CMC2, MYOC, CLCC1, NKG7, LAIR1, MKRN1, ADM, MYNN, MYOZ1, CKAP2L, PIK3R4, SERPINA10, RPP21, CMKLR2, PILRA, PDGFRB, MBL2, PTS, CD74, PHOSPHO2, PLET1, BTF3L4, SERPING1, SDSL,
KLHDC3, ITLN1, CCL22, STK4, HYAL1, AMDHD2, VANGL2, FXYD5, RIPPLY3, BLOC1S4, DUSP13B, TMEM184B, CAPN9, ART4, SNCAIP, FHL5, ANXA13, AFF3, RFC4, ALDH16A1, CST8, HECA, CRISPLD1, NEDD9, PELI2,
TRAPPC5, TMEM95, SARDH, FBLIM1, PARVG, CP, D2HGDH, LRCH1, AIF1L, BRINP3, RPS27L, CRIP1, AHCTF1, DGKB, BGN, TSPAN17, JADE1, PNN, DES, SELL, C1orf50, MTMR9, COL11A1, ADAMTS2, KERA,
CCL2, SIRT3, ZBP1, CPXM2, CHAD, GHRHR, PGM2, TMPRSS6, CARTPT, NKPD1, HHAT, HPX, GAST, CHRDL1, MAGEB1, DPEP1, KEAP1, TTLL12, PNPLA2, TMEM273, GABRG2, RALYL, WDR55, TSPAN8, C3,
BATF3, RABL3, MRC1, FCGRT, PPEF2, ASB9, MYBPC2, FOXS1, DPPA4, NOX4, PWP1, PLA2R1, POLD2, CHRNB1, GNMT, SLC25A24, KATNA1, CLDN5, SERPINI1, PLEK2, DPH6, MED7, CYP39A1, RYR3, CDK18,
P2RY10, MFAP2, CPSF4L, SLC7A5, CENPQ, CD86, MASP2, RNF144A, GGCX, AFM, RABAC1, PSMG2, RNASE2, FKBP6, HLA-DQA1, SPMAP2L, PTGIS, BTLA, PPP1R14D, FGF23, CALCRL, TRAPPC2, FCF1, TRAM2, ZBTB37,
ME2, TWSG1, MRPS35, EDDM3B, TSLIG1, LRRC10, COX16, ARRDC2, CCNE2, EDEM1, HSD17B2, RAB30, PGLYRP1, IPO9, NMRK1, LMO4, TXNRD2, PLSCR3, FLT1, CPN1, LAD1, PLA2G10, TMEM14C, SRGAP1, PTGDS,
BET1, RNASE10, NFYC, NOXA1, TMEM185B, SLC13A3, OLFML3, MPPED2, KMO, CYP3A5, LMNA, TMEM209, SLC7A6OS, RNF152, IL1RN, POLE3, STAT5A, MYL9, PATE2, OR52H1, SLC44A4, TRAP1, SLC28A2, SLC6A12, CDT1,
PLAC1, AADAC, MAPKAP1, OR52D1, ODF2L, CLSTN2, SLC15A3, TRIM31, GLS, NKAIN4, DNAAF6, SAMSN1, TYW5, PRKAA2, FAH, GEMIN4, RPL37, MYCBPAP, ISL2, MRPL32, MST1, COMMD8, LDOC1, MYH7, MTHFR,
FBP1, MUC13, CST11, INO80C, BAIAP2L1, ARF6, BMP2, ANPEP, DPH2, SLC46A3, CENPN, CFAP418, CD300E, WDHD1, AAR2, IMPA2, TMEM97, KYAT1, EMP3, BRCA1, P3H1, MB, HDC, C1S, POU2F2,
RBBP8, CREB3L3, SERPINB8, TMPRSS7, EML6, DUSP2, RHPN1, CD300C, SMIM5, MAMDC2, ALKBH3, AXL, CENPM, PLCB3, IFT70A, MACROD1, NUFIP1, STXBP2, COL19A1, EXOSC5, ZNF410, FGF19, METTL22, ALKBH8, RCBTB2,
LRRC42, GGT1, NHLH1, TNFRSF11B, MOGAT2, DAPK2, GK2, CNR2, RETN, RPRM, C4orf33, TRMT6, EXOC6, CD19, MAP7D3, SERPINA12, SERPIND1, IGBP1, CDH5, S100A6, DPH7, SERPINA11, BARHL2, IL6R, AVPR2,
MAGEA11, KMT5C, SLC17A2, CRIPTO, TAPBPL, RHPN2, DNASE2, MYO5B, NXNL1, BTN2A2, LRG1, PANX3, OR1Q1, AKAP10, AATF, GABRP, COL1A2, GPR142, MFSD6L, TCL1A, TIFAB, NATD1, AVPR1A, ERCC8, ARMC7,
ASF1B, RFX7, HSPA4, ANGPTL7, FMO1, SCAMP4, COMMD3-BMI1, DNM2, MATN1, ADH7, TGFB1I1, COL1A1, JAML, TMCO4, OSR1, CHPT1, GNAO1, TAF9, PPIH, ENG, ZFP42, UHRF1, ADCYAP1, CD93, FOXB1,
MAFG, CD163, ACTR10, MEPCE, CAVIN2, DPYSL5, NIPSNAP3A, FGL2, TRIM27, C1QTNF2, ITIH5, SCARF2, CFB, ARHGAP10, TIMP1, SLC25A35, CLDN10, CXCL13, MACROH2A2, OR8I2, DPF2, RNF139, YIPF7, NLRP2, G3BP1,
BEX4, PTGS2, MGARP, KRT31, BAIAP2L2, ANKS6, BIRC5, GPR22, ALDH1A2, IGFBP7, FAM76B, FMOD, FGFBP3, FGF21, IGSF1, SLC25A32, SNX11, LEP, FOXL1, ALPG, C11orf24, SUSD1, METTL18, GPX7, LOC102723899,
MMP12, INHBC, IRF1, LRRC8D, SAV1, NAPRT, MYOM3, ARG1, PIPOX, ZC2HC1C, SDCBP2, TRIM6-TRIM34, PPM1D, PLSCR1, PLA1A, ARMCX3, AKR1D1, TDRD7, RPS13, PFKM, FXYD1, COL5A2, RAD51B, CENPF, MORN3,
COX7A2, L2HGDH, SNX4, TMPRSS11D, F2, TKT, PRRX1, CD200R1, STMND1, DCN, PABPC4, OXLD1, TMC6, SEMA4G, TM9SF4, FBXO32, RRH, SIRT5, GNAS, ZHX1, CRP, LRIT1, CRIP3, LMBRD1, NOM1,
MIA2, MS4A8, PPCDC, PLEKHF1, HYAL4, BBC3, ATG7, USE1, RNPEPL1, CXCR2, GJB5, PCBD2, DCDC2, F3, GET4, PRR5, PKD1L1, SLC35A5, PTPN13, GSTA3, SCG2, PDK4, TCF25, WDR46, UGT2B28,
SLC46A2, SASS6, ARFIP1, EGF, ANXA1, RTN4IP1, AARSD1, SEC61B, CD7, ZSWIM3, CCN2, ARHGEF17, ADAT2, AQP7, CXCL10, TMT1B, BSPRY, ABCC9, OAZ1, CRTAP, ITGA11, OSBPL2, NIM1K, RGS7, LETMD1,
ADAMTSL2, CIDEB, PIK3C2B, FOXA1, OR7C2, GALM, SLC35A1, SLC5A9, NOTCH4, CDC14A, INTS8, ERBB4, ZNG1A, MED27, DHRS7C, IER3, NLRC4, TXNIP, UNG, SLC16A10, SLC5A12, EHHADH, FZD2, CTNS, CYP2E1,
C5AR2, JAG1, ZNF567, CREBZF, SHE, TBL3, NSMCE1, POFUT3, PLD2, MYOT, DCAF11, TBC1D32, OC90, FGFR3, SERP1, TRMT11, FBXO43, MMP11, PPP1R16A, NLRP5, TMEM45B, CYB561D2, GZMK, PDE6A, TEX11,
CCNB2, TMEM117, RAB7B, LYZ, P4HTM, NXPH1, IFITM3, THBD, CALR3, COP1, ANXA4, ZFYVE19, EMCN, LDB2, NFATC2IP, ARHGEF10L, FANK1, SNRPD2, ALDH9A1, CATSPER3, CTXN2, SNAP47, GPATCH2, AUNIP, C1QTNF6,
TARS1, DMRTB1, SERPINA1, TRIM7, PRSS58, GRM6, GLRX2, TMLHE, SYPL2, DNA2, CAV3, EFR3B, ATP1A2, CYP7B1, HP1BP3, RBMX2, BTG4, H2AZ2, RCAN1, FIBP, REEP3, TNK1, CDKL4, VPS37C, ITGAL,
ZFP36, FREM2, TM2D3, VASH1, CSNK1E, ZNF454, GRAP2, LAMB2, RAB29, ADAMTS12, HJV, TIGD3, FAM114A2, GNB1L, GBA1, UBL5, PLEKHM1, CTH, CA3, TMC3, SLC35F6, SLC6A3, KCNH8, SLC33A1, LOXL3,
EARS2, TGIF2, GTF2I, WEE2, ENPP5, RCN2, CFAP300, GPRC5A, BOLL, FBXL8, MOGAT1, ARPC1B, USH2A, SMS, AAAS, SPACA1, FGF3, ADAM28, AK1, TBC1D10B, SLC25A11, RSU1, KCNG2, BCS1L, BMX,
APOC4, DDX47, RAB22A, NTSR1, PROC, SLC5A2, SLC6A19, ANKMY2, ARRDC1, CALB1, GATA2, RHEBL1, ZNF711, TP53RK, RAI14, TUBD1, CNGA4, APPBP2, SLC51A, KRT14, ELOVL3, DNAJB13, MAN2A1, PAH, CYP26A1,
IPO4, CCL24, CINP, PARP9, FGG, SRMS, VWF, RNF170, IL4, CDC25A, SPINK1, ABHD4, SLAMF7, ALDH2, IL13RA2, HYAL3, GDPGP1, WBP4, CPA5, CCDC32, MTSS2, PUS7, OR5J2, PARP8, KLK3,
RGMA, CCN4, CUL7, NIPSNAP2, PPOX, CADPS, SLA2, SUV39H2, PTPRCAP, ZFAND2B, HES7, SLC6A13, HCAR2, DAXX, RWDD2B, SLC26A1, NYX, CCDC182, TRAF3IP2, BNIP2, AKR1B10, CYSRT1, CHIA, SDS, NEK5,
CCDC177, UMOD, GTF2IRD1, PCDH20, CRTAC1, TMEM37, CD79A, RAB3IL1, EIF4EBP1, DEPDC1, GRM7, FABP5, NAGA, CMTM8, ABCB11, PUM3, WIPF2, ZPR1, ZC3H8, SOD3, DDX39A, EFCAB5, SHISAL1, TEX12, SCARA5,
CCL4, STK3, TLCD4, SPMAP1, HADH, ZNF346, SLCO1A2, CD96, CACNG1, GNB2, KLHL42, HOXD10, XXYLT1, ITPK1, FASLG, ORC5, MTARC1, GIN1, WIF1, CCDC81, TREX1, DUOXA1, MYL12B, EXOSC7, NDRG2,
SHISA9, GOLGA5, GPER1

Low expression (684):
WDR64, CFAP184, POLD3, TENT4A, DSC1, ISG20L2, CFAP53, OIT3, ALOXE3, TFAP2A, PLEKHG4, IHO1, RNF20, STAC, MYRF, KPNA4, CFAP107, R3HCC1L, RFT1, DPM1, NIT1, PRDM15, TCEANC2, CES5A, FGFR1OP2,
PKP2, ZNF775, CDKN2A, LGI1, TYW1, PHIP, ADGRG7, PDE10A, PRDM10, SALL2, CRIM1, CUL9, JAGN1, SLC29A2, RNF4, SNIP1, TRIM29, NSMCE3, SLC45A4, TMEM102, LDAH, PDS5A, APBA2, PAN2, ZDHHC8,
HDAC4, PRPF39, PIWIL2, CCDC121, CALHM6, DNAI1, SLC17A7, CABCOCO1, TPRG1, TEDC1, LMTK2, RASEF, CRB2, GRAMD1B, ORMDL2, METTL4, EDA2R, AP1S2, VAC14, TMEM86B, ZBTB25, URB1, MNAT1, CD8A, PDCD10,
HSF1, ODAD3, TESC, RHBDD3, ABO, TDP2, PNPLA5, ASPRV1, UNC13D, ZNF367, SERTAD2, RRP9, CREBBP, ITGB1BP2, SEC23IP, TAB2, RPS6KA1, ZNF48, DCAF15, TNMD, CEP192, SORBS1, PTGES, NQO1, RAB4B,
PRKCQ, GPR141, SIGLEC8, ENTREP2, MAB21L4, CTSG, SAFB2, TBC1D30, STAP1, CTBP2, DIXDC1, ADCY9, EIF5B, WDR13, CTCF, FSTL4, TUT7, MED22, OAS3, OAZ3, YBX2, MTDH, G2E3, RANBP17, TNFRSF13B,
SFMBT1, LMNB1, WDR82, CCR3, RUVBL2, DYNC2I1, TOPORS, TATDN1, DDA1, JMJD1C, HILPDA, DGKI, MSH3, KCTD2, ZNF668, DNAH10, GPATCH1, GPR137C, PARP2, NDUFS4, CYB5R2, PIGX, NPTX1, PSPN, PIN4,
NSUN7, NDUFB6, SOWAHD, ZBTB33, TMEM132C, BARX1, NDUFA8, MSL2, MEIOB, PLEKHS1, NAALADL1, ZC3HAV1L, GTPBP3, LRRN4, TMEM170A, PIGW, PRADC1, CPNE4, RGS20, DZIP1L, DCBLD2, UBE2E1, YEATS2, KHNYN, SGCB,
THSD7A, MBTPS2, ORC4, PLA2G4D, LIN28A, PSMB10, CAMTA2, FBXL15, CDC37, DUSP28, ELAPOR2, ARL14EPL, SYNCRIP, GALK2, RUNX1T1, ROBO3, SCUBE2, MRRF, JAZF1, PLPBP, IER5L, LRRIQ1, PEBP4, DCST1, EIF1AX,
UXS1, SLC26A9, APCS, AMTN, GDPD1, LGALSL, ZNF516, MPDZ, YKT6, MCL1, WWC2, NCAPD2, CYB561A3, WNK4, MCAT, METTL1, PRR32, DDHD2, RALGPS1, GRK6, ZNF800, SCO1, TMEM14A, PCCB, PWWP2B,
RBP2, ACTR1B, ZBTB21, SLC38A9, FAM171A1, PASK, STIM2, GLMN, WDR89, MDH1B, CCR4, MGAT4A, IRF4, SPOUT1, IL18RAP, TRMT44, DGKE, RNF157, BFSP1, MFAP3L, TMEM167B, SYTL1, PRSS46P, CTRB2, CBR3,
GRAP, ASXL1, DNAI2, YPEL3, LYSMD1, TP73, GAL3ST2, BOD1L1, C3orf18, ZSCAN12, FAM91A1, OR5AR1, LRP8, PNPT1, TWIST1, CNKSR1, ERC1, DMRTC2, INSM1, TMEM266, POLE4, CDK8, RAB11FIP2, MTMR3, PHRF1,
NASP, ANGEL1, PHOSPHO1, NPM3, MYO3A, TSEN54, TOGARAM1, DCTN6, AP1AR, KLF12, APEX1, BSN, ZNF112, ZIC3, KLF9, ARF4, CLMP, MED20, FOXI2, MSC, BCL2L15, TMEM114, SMC3, PARP1, PMS2,
SPATA6, LOC101928220, FCRL1, THOC2, NT5C, CCDC60, KNL1, CLCN2, GMPPA, CHST2, TMED9, ZNF710, ZDHHC11, ZNF385B, SEL1L, MTOR, LYPD6, UCN, CAMKMT, HEY2, FOXN4, JAKMIP2, FBXO47, OLFM4, C19orf18,
IFI16, CENPL, RHOBTB1, COPS8, PRKAG1, NPM2, PDCD2L, PLCB1, C8G, SNTB2, FAM13C, LRP12, KLF13, USP44, POR, PRAG1, KLHDC1, KCTD17, CIP2A, RLF, MLEC, IFT20, CCDC87, APOBR, YOD1,
IRAK3, LZTS1, CERS6, TRPV2, STIL, ABCE1, GOLGA1, KLHL41, XPOT, DACT1, PAQR9, WASF2, NELL1, ATP5MF-PTCD1, SLC22A14, LIN7B, MYPOP, SNRNP48, TEN1, ZFP62, PREB, RNFT2, GTPBP2, TET1, RPS6KB1,
ANKRD13C, ZNHIT2, CDCP1, KLK8, CSAD, NAT10, MTPAP, GEMIN8, FBXO34, ATP10A, EHD1, SYNE4, TSLIG3B, POLR1E, AP4S1, IRF2BPL, CNKSR3, ZBTB46, CC2D1B, CD40LG, ZDHHC7, BCL7A, FBXW7, SKIC2, MFSD8,
PPP2R5E, RNF25, ACE2, UFM1, DIMT1, GNA12, BTAF1, TTC33, RIOX1, SLC36A3, NEK7, GEMIN6, SLC10A1, STYXL2, SEC11A, PPIL4, PCDHB8, CD70, VIRMA, PSMD6, LRRFIP1, CPLX1, ZNF585A, TMEM151B, TTLL4,
TBC1D19, NEK3, CCT5, PSMA8, ATG14, WBP11, COX20, TRAPPC1, CCDC191, NET1, COX18, ST6GALNAC6, CHPF, ECSCR, RIMS1, CSTF1, CUEDC1, DMXL1, KRT12, TRIM9, LRRTM4, IPO7, RDH14, MED16, IRS2,
CERS1, RNF181, ZWILCH, GATAD2A, TSKS, KAT6A, HARS1, TOPBP1, MARCHF9, ZNF354C, TSEN15, BICDL1, TAF1B, MYORG, C16orf46, MRPL9, SLC25A16, IGF1R, FYB2, YIPF3, RPRD2, CEP295, KIF2B, SCYL3, MSRB1,
UIMC1, ICA1, ZBED3, XK, BCOR, TNFRSF25, ACVR1B, EID2, OTUD7B, ADRA1A, EEF1AKMT2, NUP188, EMC7, GADD45GIP1, ZNF560, FYCO1, MEF2A, DUOX1, ING3, BBIP1, KPNA6, CPT1C, DIAPH1, CBL, ZNF212,
RO60, ZNF704, RP2, AREL1, ORC2, ATP9A, CHMP7, GSE1, CSNK2A2, BRAP, TMBIM4, DUSP18, DCLK1, WDR59, SLC12A9, NPLOC4, MED14, GRIA3, GLCCI1, PBRM1, NAAA, IGFN1, CD6, TRMT61A, SKP2,
IL13, SRSF7, FBRSL1, ZBTB16, GSKIP, STK10, GOLGA2, CCDC159, CENATAC, KCNH5, RPF1, MRPL30, TBC1D2, MYDGF, ADCY1, NAA40, RNF146, TRIM35, HAAO, MORC2, NOCT, ABCC5, CYP4A11, NSD1, GIMAP6,
CHCHD7, WDFY1, PPP4R4, DFFB, RP1, RAB33B, ATG9A, RRM2, MRPL49, ACAD11, ARID5B, EIF4E, CCL13, WDR7, PEDS1, KLHL30, PHACTR2, DNAAF3, TRAPPC8, PLCH2, MCU, H2AJ, ZDHHC1, LMBRD2, CIPC,
GUF1, RS1, WDR20, FBXO7, LRRIQ3, PPM1H, HFE, PABPC1L, H1-3, TECPR2, GRIN2A, SST, TIMM44, MRPL34, PRR29, CDHR5, BUD13, GOPC, ZKSCAN1, WTAP, PHC2, MAP2K7, ITPA, SFXN5, CFAP69,
CAMKK1, FYRD1, NUDT5, KLF8, SH2D3C, POU4F2, FABP1, POLG, SALL1, RPS6KA3, KHDC4, TSC2, CYB5R1, CDC42SE2, NUDT19, SLC25A46, USP13, CD2BP2, GTSF1L, TM9SF3, GPKOW, TTC21B, ZNF513, CEP152, SGCD,
LY6G6D, RANBP3, DDX28, MRPL44, HIRA, MGA, MED26, CLVS1, SF3B1, SNRPD3, NUDT11, MAGI2, H2BC7, HARBI1, TINAG, SFMBT2, PYROXD1, TRPA1, OGDHL, HEY1, SRPK1, HIVEP3, SLC60A1, WDR17, UBQLN4,
DPP8, TAF1C, KRT75, PHYHIP, SLC15A5, BDP1, PQBP1, RFC1, GNPDA1, FLVCR1, CCDC43, XTBD1, RPP30, IMP4, GCDH, REG3A, MED13, MSH2, MECOM, IREB2, RTN3, NT5M, CLMB, NEK9, TLK1,
CLPP, FAM111A, PSME2, GTSF1, RNF19A, STAR, MAPK14, RIPOR1, PCDHGB4
